Organism: Homo sapiens
Source: Enrichr library Rummagene kinases
Set type: gene sets mined from supplementary tables of open-access papers
Resource: https://rummagene.com/

Genes (15):
- ABL2 (ABL proto-oncogene 2, non-receptor tyrosine kinase)
- BLK (BLK proto-oncogene, Src family tyrosine kinase)
- CRKL (CRK like proto-oncogene, adaptor protein)
- IRS1 (insulin receptor substrate 1)
- ITK (IL2 inducible T cell kinase)
- NCK2 (NCK adaptor protein 2)
- PLCG2 (phospholipase C gamma 2)
- RASA1 (RAS p21 protein activator 1)
- SHC1 (SHC adaptor protein 1)
- SRC (SRC proto-oncogene, non-receptor tyrosine kinase)
- STAT1 (signal transducer and activator of transcription 1)
- SYK (spleen associated tyrosine kinase)
- VAV2 (vav guanine nucleotide exchange factor 2)
- YES1 (YES proto-oncogene 1, Src family tyrosine kinase)
- ZAP70 (zeta chain of T cell receptor associated protein kinase 70)

Gene list: PMC6353226-pcbi.1006706.s006.xlsx-Sheet1-S3 Table Summary Of Rank Ordering Of IGF1R Binding Partners Across 45 Cell Line-Specific Models IGF1R
Study: PMC6353226
